flavonoid binding
Bos taurus, Gene Ontology annotations

Binding to a flavonoid, a compound containing two or more aromatic rings, each bearing at least one aromatic hydroxyl and connected with a carbon bridge.

Identifier: GO:0097243
Parent terms: is a binding
Aspect: molecular function
Evidence codes: IEA electronic annotation

Genes annotated directly (1):
- IP6K2 (inositol hexakisphosphate kinase 2): enables, IEA
